Organism: Mus musculus
Source: miEAA, miRWalk GO mature

microRNAs (9):
- mmu-miR-340-5p
- mmu-miR-17-5p
- mmu-miR-33-5p
- mmu-miR-758-3p
- mmu-miR-301b-3p
- mmu-miR-425-5p
- mmu-miR-223-3p
- mmu-miR-26a-5p
- mmu-miR-9-5p

microRNA set: GO0050702 interleukin 1 beta secretion
